Factor: ZNF687 (zinc finger protein 687) (part 1 of 2)
Species: Homo sapiens
Database: GTRD 20.06
Method: at least one ChIP-seq meta-cluster of the factor in the promoter, -1000 to +100 bp from the transcription start site

Bound genes (5100):
A1BG, A1BG-AS1, A2M-AS1, AAAS, AARSD1, AATBC, ABCA11P, ABCA15P, ABCA17P, ABCA3, ABCA5, ABCC10, ABCC4, ABCC5-AS1, ABCF1, ABCF2, ABCF3, ABCG2, ABHD10, ABHD11, ABHD12, ABHD14A-ACY1, ABHD14B, ABHD17B, ABHD5,
ABITRAM, ABL1, ABLIM1, ABR, ABRAXAS1, ABRAXAS2, ABTB1, ABTB3, AC002470.1, AC003101.2, AC004839.2, AC004908.2, AC005229.4, AC005332.4, AC005342.1, AC005696.1, AC005786.2, AC006116.9, AC006213.2, AC006483.2, AC007250.1, AC007639.1, AC007923.4, AC007950.2, AC008406.3,
AC008572.1, AC008608.2, AC008686.1, AC008735.2, AC008738.1, AC008763.1, AC009086.2, AC009102.2, AC009133.2, AC009133.4, AC009309.1, AC009522.1, AC009812.1, AC009961.1, AC010198.1, AC010504.1, AC010761.2, AC010997.3, AC010997.5, AC011005.4, AC011445.2, AC011455.1, AC011815.1, AC011815.2, AC012307.1,
AC012313.7, AC012313.9, AC012358.3, AC012442.2, AC013394.1, AC013726.1, AC015802.4, AC015912.3, AC015936.2, AC016405.2, AC016773.1, AC016876.3, AC017104.1, AC020659.2, AC020765.2, AC022098.2, AC022182.1, AC022509.4, AC022784.3, AC023389.1, AC023509.3, AC024267.6, AC025283.2, AC025287.2, AC025442.1,
AC026191.1, AC026202.2, AC026691.1, AC027088.1, AC027307.1, AC027644.3, AC027682.6, AC027801.1, AC034102.3, AC044784.1, AC051619.8, AC053503.5, AC064836.3, AC068580.1, AC069213.1, AC073957.1, AC074032.1, AC078802.1, AC078846.1, AC079336.1, AC080013.5, AC083880.1, AC084018.2, AC084082.1, AC087286.4,
AC087752.3, AC090115.1, AC090360.1, AC090587.2, AC090948.2, AC090970.2, AC092119.3, AC092720.1, AC093249.2, AC093484.2, AC096920.1, AC097639.1, AC098828.2, AC099508.1, AC099541.1, AC100778.3, AC100793.2, AC103591.3, AC103724.3, AC104187.1, AC104662.2, AC105137.2, AC105219.2, AC106028.2, AC108002.1,
AC108463.2, AC112236.2, AC114956.3, AC116025.2, AC117394.2, AC118553.1, AC120024.1, AC131235.3, AC132872.2, AC133552.5, AC134043.2, AC134349.1, AC134682.1, AC134772.1, AC135012.1, AC135050.5, AC137630.3, AC138207.4, AC138466.1, AC142472.1, AC144831.1, AC145207.2, AC145285.3, AC211476.2, AC233992.3,
AC245014.1, AC245014.3, AC245052.1, AC245884.1, ACACA, ACAD10, ACAD9, ACADM, ACAP3, ACAT1, ACBD3, ACD, ACLY, ACO2, ACOT2, ACOT7, ACOXL, ACP1, ACSF3, ACSL4, ACSL5, ACTB, ACTG1, ACTMAP, ACTN4,
ACTR5, ACVR1B, ACY1, ADAM15, ADAM17, ADAM32, ADAMTS13, ADAMTSL5, ADAP1, ADAR, ADAT2, ADCY1, ADCY7, ADGRA3, ADGRD1, ADGRF3, ADGRG1, ADGRL2, ADI1, ADIPOR2, ADNP, ADO, ADORA2A, ADRM1, AEBP2,
AF111167.1, AF213884.3, AFG3L1P, AFG3L2, AFTPH, AGA, AGAP1, AGAP2, AGAP3, AGBL3, AGBL5, AGBL5-AS1, AGGF1, AGO3, AGPAT2, AGPS, AGPS-DT, AGRN, AHCYL1, AHCYL2, AHNAK, AHR, AHRR, AHSA2P, AIFM2,
AIMP2, AK2, AK4, AK6, AK7, AKAP1, AKAP1-DT, AKAP10, AKAP11, AKAP13, AKAP17A, AKIRIN1, AKR1A1, AKR1E2, AKT2, AKTIP, AL008718.2, AL022313.2, AL023803.3, AL023806.1, AL023881.1, AL031665.2, AL031710.2, AL033528.2, AL034548.1,
AL035420.3, AL049780.2, AL109945.1, AL136309.4, AL136982.7, AL137802.2, AL138762.1, AL138831.1, AL139286.2, AL139383.1, AL139412.1, AL139420.2, AL157414.1, AL158152.2, AL158835.2, AL160313.1, AL161756.1, AL161785.3, AL161937.1, AL353771.1, AL353803.5, AL354707.1, AL354892.1, AL356488.2, AL357033.3,
AL357314.1, AL358473.1, AL359258.2, AL359397.1, AL359711.2, AL360012.1, AL360270.3, AL392046.1, AL445490.1, AL449266.1, AL450992.1, AL451069.2, AL451085.1, AL512288.1, AL512598.1, AL512625.2, AL589843.1, AL592166.1, AL627171.1, AL645608.1, AL663074.1, AL691403.2, AL691420.1, AL732292.2, ALCAM,
ALDH1A2, ALDH3B1, ALDH3B2, ALDH4A1, ALDOA, ALDOC, ALG10, ALG10B, ALG13, ALG5, ALG6, ALG8, ALKBH2, ALKBH5, ALPK2-AS1, ALYREF, AMACR, AMN, AMN1, AMOTL2, ANAPC11, ANAPC16, ANAPC2, ANGEL1, ANGPTL6,
ANKAR, ANKIB1, ANKLE2, ANKRA2, ANKRD13A, ANKRD13D, ANKRD20A11P, ANKRD20A18P, ANKRD23, ANKRD26, ANKRD28, ANKRD30BL, ANKRD33BP1, ANKRD36, ANKRD36B, ANKRD36BP2, ANKRD37, ANKRD39, ANKRD40CL, ANKRD46, ANKRD52, ANKRD65, ANKS3, ANO10, ANO8,
ANP32B, ANP32E, ANTKMT, ANXA11, AP000347.2, AP000350.5, AP000769.2, AP000879.2, AP000894.4, AP001189.5, AP001412.1, AP001432.1, AP001469.3, AP002433.1, AP003419.2, AP003419.3, AP003472.2, AP1AR, AP2A1, AP3M2, AP3S1, AP3S2, AP4M1, APBB2, APBB3,
APC, APEH, APH1B, API5, APLP1, APMAP, APOBEC3G, APOBEC3H, APOL2, APOLD1, APP, APP-DT, APPBP2, APPL1, AQP11, AQP5, AQP5-AS1, ARAP1, ARAP3, ARB2A, ARF1, ARF4, ARF6, ARFGAP1, ARFGAP3,
ARFGEF2, ARFIP2, ARFRP1, ARG2, ARHGAP22, ARHGAP27, ARHGAP30, ARHGAP31-AS1, ARHGAP32, ARHGAP4, ARHGAP45, ARHGDIA, ARHGEF16, ARHGEF17, ARHGEF19, ARHGEF5, ARHGEF7, ARID1A, ARID5A, ARIH1, ARK2C, ARL1, ARL13B, ARL16, ARL2BP,
ARL2BPP10, ARL6, ARLN, ARMC5, ARMC6, ARMC7, ARMCX1, ARMCX6, ARNT, ARPP19, ARRB1, ARRB2, ARRDC1-AS1, ARRDC2, ARRDC3, ARRDC3-AS1, ARSA, ARSG, ARV1, ASAH1, ASB1, ASB6, ASB8, ASCC1, ASL,
ASNSD1, ASPH, ASPSCR1, ASRGL1, ASTE1, ATAD3A, ATE1, ATF1, ATF4, ATF5, ATF7IP, ATG12, ATG14, ATG16L2, ATG4D, ATIC, ATL3, ATP11A, ATP1A1-AS1, ATP23, ATP2A1, ATP2A1-AS1, ATP2A2, ATP2B4, ATP2C1,
ATP5F1A, ATP5F1D, ATP5F1E, ATP5MC2, ATP5MF, ATP5MF-PTCD1, ATP5MJ, ATP5MK, ATP6V0A1, ATP6V0C, ATP6V0E2, ATP6V0E2-AS1, ATP6V1A, ATP6V1B2, ATP6V1E2, ATP8A1, ATP8B1-AS1, ATP9B, ATPAF1, ATR, ATRN, ATXN1, ATXN2L, ATXN7, ATXN7L1,
AUNIP, AVPI1, AXDND1, AXIN2, AZIN1, B3GALNT1, B3GALT6, B3GAT3, B3GNT2, B3GNT3, B3GNT7, B4GALT1, B4GALT2, B4GALT6, B4GALT7, BABAM2, BACC1, BAIAP2, BAIAP2-DT, BANF1, BARD1, BASP1, BASP1-AS1, BAX, BAZ1B,
BCAP29, BCAR1, BCAR3, BCAS2, BCDIN3D-AS1, BCKDHA, BCKDK, BCL2, BCL2L1, BCL7B, BCL7C, BCL9L, BCLAF1, BDH1, BICD1, BIN2, BIRC2, BIRC3, BIVM, BLCAP, BLOC1S2, BLTP1, BLTP2, BMP2K, BMP2K-DT,
BMP6, BMP8B, BMPR2, BNIP3, BOD1L1, BOLA1, BOLA3, BOLA3-DT, BORCS5, BORCS7, BRAP, BRCA2, BRD2, BRD3, BRD3OS, BRD9, BRK1, BRME1, BRMS1, BRMS1L, BRWD1, BSG, BTAF1, BTBD1, BTBD19,
BTBD7, BTBD9, BTD, BTG1, BTG2, BTG2-DT, BTG3, BTNL12P, BTNL9, BUD23, BUD31, BX284668.6, C10orf55, C10orf88, C10orf88B, C10orf95-AS1, C11orf24, C11orf65, C11orf68, C12orf57, C12orf76, C14orf93, C15orf40, C15orf61, C16orf95-DT,
C17orf100, C17orf58, C17orf67, C18orf32, C19orf38, C19orf44, C19orf53, C19orf73, C19orf81, C1GALT1C1, C1orf198, C1orf216, C1orf226, C1orf56, C1orf74, C1QBP, C2, C2CD2, C2CD3, C2CD5, C2orf42, C2orf76, C3orf52, C3orf86P, C5orf15,
C5orf24, C5orf63, C6orf132, C6orf62, C8orf82, C8orf88, C9orf85, CA11, CAB39, CABLES2, CABYR, CACNA1D, CACNA1E, CACUL1, CACYBP, CADM2, CADM4, CADPS2, CAGE1, CALHM6, CALM1, CALM2, CALML5, CALR3, CAMK2B,
CAMK2D, CAMK2G, CAMKMT, CAMP, CAMSAP2, CAND1, CANT1, CANX, CAP1P2, CAP2, CAPG, CAPN10, CAPN12, CAPN7, CAPNS1, CAPRIN2, CAPS2, CAPZA2, CARD8, CARD8-AS1, CARHSP1, CARS1, CARS2, CASC3, CASP2,
CASP7, CASP8, CAST, CATSPERE, CATSPERG, CATSPERQ, CAV2, CBFA2T2, CBFB, CBLN3, CBR1, CBR3-AS1, CBR4, CBX7, CC2D1A, CC2D2B, CCAR1, CCAR2, CCDC102B, CCDC107, CCDC112, CCDC117, CCDC122, CCDC124, CCDC125,
CCDC126, CCDC127, CCDC137, CCDC148, CCDC159, CCDC163, CCDC183, CCDC191, CCDC25, CCDC28B, CCDC43, CCDC47, CCDC51, CCDC57, CCDC66, CCDC7, CCDC71, CCDC77, CCDC83, CCDC86, CCDC86P2, CCDC88B, CCDC88C, CCDC88C-DT, CCDC90B,
CCNB1, CCNB1IP1, CCND3, CCNH, CCNJ, CCNJL, CCNL1, CCNL2, CCNP, CCNT1, CCPG1, CCR7, CCSER1, CCSER2, CCT2, CCT6A, CCT8, CCZ1, CCZ1B, CCZ1P1, CD164, CD19, CD22, CD24, CD320,
CD37, CD55, CD69, CD70, CD8A, CDC14A, CDC16, CDC25B, CDC26, CDC27, CDC34, CDC37, CDC42, CDC42BPB, CDC42BPG, CDC42EP4, CDC42SE1, CDC50A, CDC73, CDCA4, CDCA7, CDH13-AS2, CDH15, CDIP1, CDK10,
CDK11A, CDK18, CDK20, CDK5R1, CDK5RAP1, CDK5RAP2, CDK5RAP3, CDK6, CDK6-AS1, CDK9, CDKL1, CDKL3, CDKN2A, CDKN2AIP, CDKN2C, CDPF1, CDR2, CDR2-DT, CDRT15P3, CDS1, CDS2, CDV3, CDYL, CEBPB-AS1, CEBPZ,
CELF6, CELSR3, CEMP1, CENATAC, CENPA, CENPBD1P, CENPT, CEP131, CEP170, CEP19, CEP290, CEP295, CEP68, CEP70, CEP95, CERS6, CES4A, CETN3, CETN3-AS1, CFAP20, CFAP251, CFAP57, CFDP1, CFLAR, CHAC1,
CHCHD1, CHCHD4, CHCHD7, CHD1L, CHD2, CHD9, CHDH, CHEK2, CHI3L2, CHIC1, CHKA, CHLSN, CHMP2A, CHMP3, CHP1, CHRAC1, CHST10, CHST12, CHST14, CHSY1, CHTF18, CHTF8, CIAO3, CIART, CIB2,
CIMIP6, CIPC, CIRBP, CISD1, CISD2, CITED2, CIZ1, CKB, CKLF, CKLF-CMTM1, CKS1B, CLASP1, CLCC1, CLCF1, CLCN3, CLDN12, CLDN14, CLDN14-AS1, CLDN4, CLDND2, CLEC17A, CLHC1, CLIP4, CLK2, CLK3,
CLN3, CLN5, CLN6, CLN8, CLN8-AS1, CLNS1A, CLPP, CLPTM1L, CLPX, CLSPN, CLUH, CMBL, CMTM3, CMTR2, CNBP, CNIH1, CNNM2, CNNM3, CNNM4, CNOT2, CNOT6, CNOT8, CNOT9, CNPPD1, CNPY4,
CNR1, CNR2, CNTD1, CNTLN, CNTRL, COA3, COA7, COG1, COG4, COIL, COL13A1, COL18A1, COL6A4P1, COL9A2, COMMD10, COMMD3, COMMD5, COMMD6, COPG1, COPS3, COPS5, COPS6, COPS7A, COPZ1, COQ10B,
COQ2, COQ3, COQ6, COQ8A, COQ8B, CORO1A, CORO1C, CORO2A, CORO6, CORO7, COTL1, COX14, COX16, COX17, COX20, CP, CPAMD8, CPLX2, CPNE1, CPNE2, CPNE3, CPSF1, CRAMP1, CRAT, CRCP,
CREBBP, CREBZF, CRELD1, CREM, CRIM1, CRISPLD2, CRKL, CRLF3, CROCCP2, CROCCP3, CRTAP, CRY1, CRY2, CRYBB2P1, CRYBG2, CRYBG3, CSK, CSNK1G1, CSPP1, CSRNP1, CSRNP2, CSRP1, CSRP1-AS1, CST9, CSTB,
CSTF3, CSTF3-DT, CTCF, CTH, CTHRC1, CTNNBIP1, CTNND2, CTNS, CTR9, CTSA, CTSB, CTSC, CTSD, CTSF, CTSH, CTSO, CTTN, CTU2, CUEDC1, CUL1, CUL3, CUL9, CWC15, CWC25, CXCR4,
CXorf38, CYB561, CYB561A3, CYB561D2, CYB5D1, CYC1, CYFIP2, CYP1B1-AS1, CYP2E1, CYP2J2, CYP2R1, CYTH1, CYTH3, CYTIP, DAAM1, DACT3-AS1, DAGLB, DALRD3, DANCR, DAO, DAP, DAP-DT, DARS1-AS1, DBF4, DBI,
DBNL, DCAF11, DCAF12, DCAF16, DCAF17, DCBLD1, DCDC2, DCP1A, DCP1B, DCTN4, DCTPP1, DCUN1D3, DCUN1D5, DCXR, DCXR-DT, DDAH1, DDC-AS1, DDHD1, DDHD2, DDI2, DDIT4, DDR2, DDX11, DDX11-AS1, DDX17,
DDX18, DDX19B, DDX21, DDX27, DDX39A, DDX3X, DDX41, DDX42, DDX43, DDX46, DDX5, DDX50, DDX51, DDX55, DDX56, DEAF1, DEDD, DEF6, DEK, DENND2B, DENND2D, DENND3, DENND3-AS1, DENND4A, DENND4C,
DENND6B, DENR, DEPDC5, DERL2, DERL3, DESI1, DESI2, DEXI, DFFA, DGAT2, DGCR8, DGKD, DGKE, DGKI, DGKQ, DGUOK, DHDDS, DHPS, DHRS12, DHX29, DHX35, DHX40, DHX57, DHX8, DIABLO,
DICER1, DICER1-AS1, DIDO1, DIMT1, DIP2A, DIS3L, DIS3L-AS1, DISP2, DIXDC1, DKKL1, DLAT, DLD, DLGAP4, DLGAP4-AS1, DLL4, DLX1, DLX3, DMGDH, DMTF1, DMTF1-AS1, DMWD, DNA2, DNAAF10, DNAAF3, DNAAF4,
DNAAF4-CCPG1, DNAAF5, DNAAF8, DNAH14, DNAH2, DNAJA2, DNAJA2-DT, DNAJA3, DNAJA4, DNAJA4-DT, DNAJB4, DNAJB6, DNAJB9, DNAJC10, DNAJC11, DNAJC17, DNAJC25, DNAJC25-GNG10, DNAJC30, DNASE1, DNASE2, DNLZ, DNM1, DNM1L, DNMBP,
DNMT1, DNMT3A, DNPEP, DNPH1, DOC2A, DOCK10, DOK4, DOK7, DOP1A, DPH7, DPP3, DPP7, DPY19L2P1, DPY19L4, DPY30, DPYSL2, DR1, DRAM1, DRAP1, DRC1, DRC10, DRC3, DRC4, DRG2, DTL,
DTNB, DTWD1, DTYMK, DUS1L, DUS2, DUS3L, DUSP10, DUSP11, DUSP14, DUSP16, DUSP2, DUSP22, DUSP28, DUSP8, DVL1, DVL2, DYNC1LI2, DYNC1LI2-DT, DYNC2I2, DYNLRB2, DYNLT2B, DYNLT3, DYNLT4, DYRK1B, DYRK3,
E2F3, E2F7, EBAG9, EBLN3P, EBNA1BP2, EBPL, ECE1, ECHDC1, ECHDC2, ECI1, ECI2, ECI2-DT, EDEM1, EDF1, EDN2, EDRF1, EEA1, EEF1A2, EEF1D, EEF1DP1, EEF2, EEF2K, EFCAB6, EFCAB6-DT, EFHB,
EFL1, EFR3A, EGFL8, EGLN1, EGLN2, EGLN3, EGR1, EHD1, EHMT1, EI24, EID1, EIF1AD, EIF2AK1, EIF2B2, EIF2B3, EIF2B5, EIF2D, EIF3A, EIF3B, EIF3J, EIF3J-DT, EIF3M, EIF4A1, EIF4A2, EIF4A3,
EIF4E2, EIF4EBP3, EIF4G1, EIF4G2, EIF4G3, EIF5, EIF5A, EIF5A2, EIF5B, EIPR1, ELAC1, ELK4, ELL3, ELOA, ELOVL1, ELOVL3, ELP1, ELP2, ELP6, EMC1, EMC10, EMC3, EMD, EME1, EME2,
EMILIN2, EML4, EML6, EMSY, EMSY-DT, ENDOD1, ENGASE, ENKD1, ENKUR, ENO1, ENOX2, ENSG00000103472, ENSG00000105793, ENSG00000119812, ENSG00000124224, ENSG00000140650, ENSG00000141858, ENSG00000141979, ENSG00000145391, ENSG00000145979, ENSG00000148362, ENSG00000154874, ENSG00000156273, ENSG00000158169, ENSG00000159239,
ENSG00000163602, ENSG00000164053, ENSG00000166848, ENSG00000168852, ENSG00000174840, ENSG00000175170, ENSG00000176222, ENSG00000180385, ENSG00000181135, ENSG00000181222, ENSG00000184012, ENSG00000186184, ENSG00000186301, ENSG00000187172, ENSG00000188002, ENSG00000188223, ENSG00000197099, ENSG00000197912, ENSG00000197943, ENSG00000198948, ENSG00000200084, ENSG00000203321, ENSG00000203414, ENSG00000205534, ENSG00000205794,
ENSG00000206828, ENSG00000212127, ENSG00000214145, ENSG00000214347, ENSG00000215440, ENSG00000215483, ENSG00000219993, ENSG00000223473, ENSG00000223508, ENSG00000223734, ENSG00000223745, ENSG00000224358, ENSG00000224897, ENSG00000225046, ENSG00000225138, ENSG00000225302, ENSG00000225442, ENSG00000225511, ENSG00000225806, ENSG00000225880, ENSG00000225969, ENSG00000225975, ENSG00000225978, ENSG00000226419, ENSG00000226803,
ENSG00000226864, ENSG00000226942, ENSG00000226944, ENSG00000227036, ENSG00000227110, ENSG00000227262, ENSG00000227589, ENSG00000227775, ENSG00000228043, ENSG00000228175, ENSG00000228201, ENSG00000228236, ENSG00000228293, ENSG00000228327, ENSG00000228350, ENSG00000228616, ENSG00000228624, ENSG00000228782, ENSG00000228791, ENSG00000228903, ENSG00000229582, ENSG00000229766, ENSG00000229836, ENSG00000229931, ENSG00000229947,
ENSG00000230155, ENSG00000230185, ENSG00000230438, ENSG00000230457, ENSG00000230710, ENSG00000230834, ENSG00000230866, ENSG00000230992, ENSG00000231170, ENSG00000231240, ENSG00000231294, ENSG00000231468, ENSG00000231770, ENSG00000231840, ENSG00000231856, ENSG00000232445, ENSG00000232903, ENSG00000233246, ENSG00000233396, ENSG00000234026, ENSG00000234174, ENSG00000234261, ENSG00000234494, ENSG00000235058, ENSG00000235084,
ENSG00000235151, ENSG00000235159, ENSG00000235189, ENSG00000235910, ENSG00000236153, ENSG00000236200, ENSG00000236269, ENSG00000236352, ENSG00000236514, ENSG00000236519, ENSG00000237301, ENSG00000237854, ENSG00000238132, ENSG00000238287, ENSG00000238290, ENSG00000239523, ENSG00000239569, ENSG00000239899, ENSG00000239944, ENSG00000240063, ENSG00000240875, ENSG00000241146, ENSG00000244036, ENSG00000244300, ENSG00000244513,
ENSG00000244879, ENSG00000245059, ENSG00000245281, ENSG00000245750, ENSG00000245904, ENSG00000246263, ENSG00000246334, ENSG00000246877, ENSG00000246889, ENSG00000247199, ENSG00000247324, ENSG00000249116, ENSG00000249540, ENSG00000249741, ENSG00000250644, ENSG00000250692, ENSG00000250900, ENSG00000251445, ENSG00000251535, ENSG00000253133, ENSG00000253477, ENSG00000253603, ENSG00000253618, ENSG00000253633, ENSG00000254027,
ENSG00000254140, ENSG00000254483, ENSG00000254635, ENSG00000254678, ENSG00000254699, ENSG00000254829, ENSG00000254929, ENSG00000255045, ENSG00000255073, ENSG00000255093, ENSG00000255121, ENSG00000255144, ENSG00000255145, ENSG00000255198, ENSG00000255234, ENSG00000255236, ENSG00000255326, ENSG00000255513, ENSG00000255517, ENSG00000255568, ENSG00000255872, ENSG00000255968, ENSG00000255992, ENSG00000256030, ENSG00000256073,
ENSG00000256514, ENSG00000256566, ENSG00000256825, ENSG00000256950, ENSG00000257135, ENSG00000257155, ENSG00000257327, ENSG00000257488, ENSG00000258072, ENSG00000258101, ENSG00000258186, ENSG00000258285, ENSG00000258290, ENSG00000258325, ENSG00000258404, ENSG00000258446, ENSG00000258504, ENSG00000258560, ENSG00000258633, ENSG00000258658, ENSG00000258665, ENSG00000258704, ENSG00000258748, ENSG00000258957, ENSG00000259003,
ENSG00000259022, ENSG00000259164, ENSG00000259347, ENSG00000259349, ENSG00000259424, ENSG00000259577, ENSG00000259669, ENSG00000259685, ENSG00000259702, ENSG00000259712, ENSG00000259747, ENSG00000259784, ENSG00000259843, ENSG00000259867, ENSG00000260007, ENSG00000260031, ENSG00000260101, ENSG00000260156, ENSG00000260282, ENSG00000260352, ENSG00000260430, ENSG00000260443, ENSG00000260493, ENSG00000260498, ENSG00000260537,
ENSG00000260608, ENSG00000260729, ENSG00000260774, ENSG00000260778, ENSG00000260806, ENSG00000261202, ENSG00000261220, ENSG00000261226, ENSG00000261423, ENSG00000261427, ENSG00000261431, ENSG00000261471, ENSG00000261514, ENSG00000261575, ENSG00000261832, ENSG00000261886, ENSG00000262304, ENSG00000262587, ENSG00000262633, ENSG00000263212, ENSG00000263620, ENSG00000263627, ENSG00000263884, ENSG00000264714, ENSG00000265451,
ENSG00000265690, ENSG00000266844, ENSG00000266904, ENSG00000267110, ENSG00000267179, ENSG00000267191, ENSG00000267395, ENSG00000267446, ENSG00000267475, ENSG00000267477, ENSG00000267676, ENSG00000267699, ENSG00000267905, ENSG00000268643, ENSG00000269014, ENSG00000269054, ENSG00000269139, ENSG00000269403, ENSG00000270149, ENSG00000270316, ENSG00000270330, ENSG00000270607, ENSG00000270673, ENSG00000271361, ENSG00000271741,
ENSG00000271855, ENSG00000271888, ENSG00000271918, ENSG00000271991, ENSG00000272104, ENSG00000272145, ENSG00000272146, ENSG00000272172, ENSG00000272192, ENSG00000272205, ENSG00000272438, ENSG00000272562, ENSG00000272657, ENSG00000272679, ENSG00000272693, ENSG00000272734, ENSG00000272741, ENSG00000272752, ENSG00000272762, ENSG00000272869, ENSG00000272888, ENSG00000272896, ENSG00000272931, ENSG00000272933, ENSG00000272994,
ENSG00000273025, ENSG00000273154, ENSG00000273155, ENSG00000273184, ENSG00000273217, ENSG00000273269, ENSG00000273270, ENSG00000273272, ENSG00000273299, ENSG00000273345, ENSG00000273734, ENSG00000274086, ENSG00000274322, ENSG00000274760, ENSG00000274915, ENSG00000274922, ENSG00000275198, ENSG00000275294, ENSG00000275646, ENSG00000275674, ENSG00000276100, ENSG00000276116, ENSG00000276141, ENSG00000276805, ENSG00000277072,
ENSG00000277108, ENSG00000277524, ENSG00000277830, ENSG00000278013, ENSG00000278050, ENSG00000278077, ENSG00000278144, ENSG00000278400, ENSG00000279140, ENSG00000279212, ENSG00000279255, ENSG00000279257, ENSG00000279259, ENSG00000279306, ENSG00000279369, ENSG00000279430, ENSG00000279446, ENSG00000279491, ENSG00000279584, ENSG00000279605, ENSG00000279613, ENSG00000279742, ENSG00000279781, ENSG00000279809, ENSG00000279901,
ENSG00000279908, ENSG00000280104, ENSG00000280139, ENSG00000280167, ENSG00000280186, ENSG00000280194, ENSG00000280217, ENSG00000280311, ENSG00000280426, ENSG00000280440, ENSG00000280530, ENSG00000280607, ENSG00000280893, ENSG00000280987, ENSG00000281501, ENSG00000282527, ENSG00000282827, ENSG00000282995, ENSG00000283138, ENSG00000283143, ENSG00000283189, ENSG00000283196, ENSG00000283208, ENSG00000283299, ENSG00000283321,
ENSG00000283332, ENSG00000283515, ENSG00000283549, ENTPD1-AS1, ENTPD6, EOGT, EOLA1, EOLA1-DT, EOLA2, EOLA2-DT, EP400, EP400P1, EPB41L4B, EPB41L5, EPC1, EPC1-AS1, EPHX2, EPM2A, EPM2A-DT, EPN1, EPN3, EPOR, EPS15L1, EPS8, EPS8L1,
EPS8L2, ERAP1, ERBB3, ERCC2, ERCC4, ERCC6L, ERF, ERGIC1, ERI2, ERP29, ERRFI1, ERVMER34-1, ESCO1, ESD, ESF1, ESR2, ESRRA, ESYT2, ESYT3, ETFA, ETS1, ETS2, ETV2, ETV3, EVI5,
EVPLL, EWSR1, EXD1, EXD2, EXO5, EXOC3, EXOC7, EXOSC2, EXOSC5, EXOSC6, EYA3, EZH1, EZR, EZR-AS1, F11-AS1, F12, FAABTP, FAAH, FAAP100, FABP5, FABP5P3, FABP6, FADS1, FADS2, FAHD1,
FAIM, FAM107B, FAM114A2, FAM124A, FAM133B, FAM13A, FAM151B, FAM151B-DT, FAM161A, FAM161B, FAM162A, FAM169BP, FAM174A, FAM174A-DT, FAM174B, FAM174C, FAM178B, FAM184A, FAM20B, FAM217B, FAM218A, FAM21EP, FAM221A, FAM227B, FAM228B,
FAM229A, FAM234A, FAM234B, FAM24B, FAM25A, FAM3C, FAM53A, FAM76A, FAM78A, FAN1, FANCA, FANCL, FARP2, FASTK, FASTKD4, FBF1, FBL, FBRS, FBXL16, FBXL17, FBXL5, FBXL8, FBXO10, FBXO15, FBXO25,
FBXO30, FBXO31, FBXO34, FBXO34-AS1, FBXO38, FBXO42, FBXO45, FBXW9, FDFT1, FECH, FEM1C, FEN1, FENDRR, FERMT1, FERMT2, FERMT3, FGD2, FGD5-AS1, FGD6, FGFRL1, FHIP1A, FHIP1A-DT, FHL2, FICD, FIGN,
FIGNL1, FIRRE, FITM2, FJX1, FKBP10, FKBP11, FKBP1A, FKBP4, FKBPL, FLJ30679, FLOT2, FMC1, FMR1, FN3K, FNBP1, FNBP4, FNDC3A, FNIP1, FNTB, FOCAD-AS1, FOS, FOSL2, FOXC1, FOXD1, FOXD3,
FOXD3-AS1, FOXJ1, FOXJ3, FOXK1, FOXK2, FOXN3, FOXO1, FOXP4, FOXP4-AS1, FOXRED2, FPGS, FRAT1, FRG1BP, FRMD4B, FRMD8, FRS2, FSCN1, FTH1, FTL, FTSJ1, FUCA1, FUT4, FUT8, FXN, FXYD2,
FYTTD1, FZD8, FZD9, FZR1, G6PC3, GAB2, GABBR1, GABPB1, GABPB2, GAD1, GADD45A, GADD45B, GALC, GALK2, GALNS, GALNT1, GALNT10, GALNT2, GANC, GAPVD1, GAREM2, GARIN5A, GARNL3, GAS2L3, GATA2,
GATAD2A, GBA1, GCC1, GCC2, GCC2-AS1, GCDH, GCFC2, GCHFR, GCN1, GCSH, GDE1, GDF15, GEMIN6, GET4, GFER, GFI1, GFI1B, GFM1, GFPT1, GFUS, GGA1, GGA2, GGACT, GID8, GIGYF2,
GIHCG, GINS1, GIPC1, GK5, GLA, GLCCI1, GLDN, GLOD4, GLRX5, GLS, GLS2, GLT8D1, GLUD1, GLUL, GLYR1, GMCL1, GMDS-DT, GMEB2, GMPPA, GMPR2, GNA13, GNA14-AS1, GNAI2, GNAL, GNAS,
GNB1, GNB1-DT, GNB5, GNE, GNG7, GNL1, GNL2, GNL3L, GNLY, GNPDA1, GNPTG, GOLGA7B, GOLGA8A, GOLGB1, GOLIM4, GOPC, GORASP2, GOSR1, GOSR2, GPALPP1, GPAM, GPAT4, GPATCH11, GPATCH2, GPATCH4,
GPATCH8, GPC2, GPCPD1, GPHRA, GPHRB, GPI, GPLD1, GPN3, GPNMB, GPR107, GPR132, GPR137B, GPR157, GPR161, GPR17, GPR180, GPR183, GPR37L1, GPRASP3, GPRC5A, GPRC5B, GPRC5C, GPRC5D-AS1, GPS2, GPX4,
GPX7, GRAMD4, GREB1, GRINA, GRK6, GRN, GRPEL1, GSE1, GSPT1, GSPT2, GSR, GSTA4, GSTK1, GSTM1, GSTP1, GTF2A1, GTF2B, GTF2E1, GTF2F1, GTF2F2, GTF3A, GTF3C3, GTF3C4, GTF3C6, GTPBP3,
GTPBP8, GTSE1, GTSE1-DT, GUCD1, GUF1, GUSB, GUSBP1, GUSBP11, GUSBP5, GZF1, H1-10, H1-2, H1-3, H1-4, H1-5, H2AC12, H2AC17, H2AC20, H2AC8, H2AZ2, H2AZ2-DT, H2BC17, H2BC18, H2BC21, H2BC26,
H2BC6, H2BC8, H3-3A, H3-3B, H3C1, H3C11, H3C12, H4C1, H4C11, H4C2, H4C5, H4C8, H6PD, HACD2, HACD3, HACL1, HACL2, HAGH, HAGHL, HAPSTR1, HAR1B, HARS1, HARS2, HAUS3, HAUS4,
HAVCR2, HBS1L, HCFC1, HCFC1R1, HCG18, HCG20, HCST, HDAC2, HDAC3, HDAC4, HDAC4-AS1, HDAC5, HDDC2, HDGF, HDHD5, HDHD5-AS1, HEATR3, HEATR4, HECA, HECTD1, HECW2, HEIH, HELB, HELZ, HEMK2,
HENMT1, HEPH, HES1, HES4, HES5, HESX1, HEXA, HEXA-AS1, HEXD, HEXIM1, HEYL, HHAT, HID1, HIGD2A, HIKESHI, HILPDA, HILPDA-AS1, HINT1, HINT2, HINT3, HIRA, HIRIP3, HIST1H3C, HK1, HLCS,
HLCS-AS1, HLF, HLTF, HM13, HMCES, HMCN1, HMGA1, HMGB1, HMGB3P22, HMGN1, HMGN3, HMGXB3, HMMR, HMOX2, HNF4G, HNRNPA0, HNRNPA3, HNRNPC, HNRNPF, HNRNPH1, HNRNPH2, HNRNPR, HNRNPUL2, HNRNPUL2-BSCL2, HOMER1,
HOMER2, HOMEZ, HOXB-AS1, HOXB2, HOXC4, HPDL, HPN, HPS4, HRAS, HS1BP3, HSCB, HSD11B2, HSD52, HSDL2, HSF1, HSF2BP, HSF4, HSH2D, HSP90AA1, HSP90AB1, HSPA12A, HSPA2, HSPA4L, HSPA5, HSPA5-DT,
HSPA9, HSPB1, HSPD1, HSPE1, HSPE1-MOB4, HSPG2, HSPH1, HUS1, HVCN1, HYAL3, HYI, HYI-AS1, IAH1, IARS1, IBA57, IBA57-DT, ICA1, ICA1L, ICAM1, ID1, ID2, ID2-AS1, IDH1, IDH1-AS1, IDH2,
IDH3A, IDH3B, IDH3G, IDS, IDUA, IER3, IFI16, IFI27L1, IFI30, IFIT3, IFITM2, IFITM3, IFNAR1, IFNGR2, IFRD1, IFRD2, IFT140, IFT38, IFT56, IFT57, IFT81, IFT88, IGDCC4, IGFBP2, IGHMBP2,
IK, IKBKB-DT, IKZF1, IKZF3, IL10RA, IL13RA1, IL15RA, IL16, IL17RA, IL17RB, IL1RN, IL2RB, IL4I1, IL5, ILKAP, IMMP2L, IMMT, IMPA2, IMPACT, IMPDH2, INAVA, INF2, ING1, ING2, ING2-DT,
ING5, INKA2, INKA2-AS1, INO80, INO80C, INO80E, INPP1, INPP4A, INPP5F, INSIG1, INSIG1-DT, INSR, INTS14, INTS15, INTS3, INTS4, INTS5, INTS6, INTS6-AS1, INTS7, IP6K1, IPO11, IPO5, IQCH-AS1, IQCN,
IQGAP2, IQSEC1, IRAK3, IRF2BP2, IRF4, IRF5, IRX4, ISG15, ISG20, ISLR2, ISOC1, IST1, ISYNA1, ITFG2, ITFG2-AS1, ITGA3, ITGA9-AS1, ITGAE, ITGAL, ITGAV, ITGB2-AS1, ITGB4, ITGB5, ITGB8, ITIH1
